microRNA set: IgG binding (GO:0019864)
Species: Mus musculus
Database: miEAA, GO Annotations indirect mature

microRNAs (2):
- mmu-miR-127-3p
- mmu-miR-148a-3p
